ZNF496 (zinc finger protein 496)
Homo sapiens, ChEA3 tissue library, brain

Content: genes co-expressed with the factor in samples of this tissue

Co-expressed genes (300):
RP11-434C1.4, VN1R4, KNOP1P5, SAPCD2P3, OR4A44P, PRB2, OR51A4, CFB, UBTFL1, RP11-622O11.5, HOXC12, ATP5MGP4, CRMP1, SAR1AP3, CTD-3030D20.1, SETD5, TIA1, DPAGT1, DNAAF5, RP11-728K20.1, RP11-484D2.3, ZNF232, RP4-800G7.1, RP11-452K12.6, HDGFP1,
RNF148, ZMYND8, RP11-235E17.5, MBTD1, ZBTB32, TRIM28, CTD-2583A14.11, FRMD4A, PTPRS, PLXNA1, AGRN, SFPQ, RP11-25I15.1, CYTH2, GS1-124K5.10, ZNF468, NSD2, PTK7, CYP51A1P3, EFNA2, HFM1, NES, BDNF, RPS4XP9, CD24,
IGF2BP2, GCN1, ZKSCAN1, RPL7P48, ATP5PBP3, VANGL2, RP11-206L10.2, GOLGA2P7, MEX3A, XRCC5, ARID1A, RP11-1060J15.5, CACNA1H, AFDN, LRRC61, ETV3, NONO, MAST2, ILF3, SRRM2, MAGED4, KDM6B, DDX39B, DCHS1, SINHCAF,
FAM90A26, TUBB, ZNF618, HCFC1, WASH5P, PLEKHG2, LL0XNC01-116E7.5, EEF2, WDR6, CSPG4P10, NOTCH3, DLG5, DYNLT1, ACVR2B, ADAMTS7, RCOR2, DBN1, DPYSL3, OR8S1, IGSF3, LDLR, FUBP1, MSTO1, DOT1L, CTNND1,
RP4-687K1.2, RPL4, CPSF1, ARID3B, PLCG1, FAT4, DPYSL5, RP4-641G12.3, ZMYM3, KIRREL1, RP11-136C24.3, MEIS2, SDK2, GPAM, FBN3, PRKDC, SBK1, ACIN1, DNMT1, EIF4A3, LRP5, LMNB2, PPY, CCNL2, GPC2,
EWSR1, CCDC177, LMNB1, KIF26A, RP11-152F13.13, PLPPR3, CELSR1, SMC1A, RP11-558O12.1, AC140076.1, NOTCH1, SLC34A3, UBE2H, STX8P1, FADS2, ZFTA, LRG1, RBM17P3, KDM2B, ISYNA1, PI4KAP2, ACLY, IGSF9, TACC2, UBAP2L,
MAGED4B, DHX40, GREB1L, CCDC57, MCL1, TUBB2B, CNOT12, IMPA2, CBX2, PDE7A, LRRC37A14P, DMRTA2, TRRAP, MED12, SP8, POLE, KNOP1P1, LDAF1, CICP16, UVSSA, RPS2P5, IGF2BP1, VASH2, SHROOM3, ZNF786,
CXXC1, PRRC2B, FSCN1, GMIP, ZBTB12, ZNF532, CYP4F8, EPHX3, LLGL1, MEGF6, AC011043.1, FASN, MCCC1, WDR86, DIDO1, ZMIZ1, FNBP1L, LRP8, ACTG1, TRIM24, TUBB3, ZNF609, INPPL1, NXN, TNFRSF10B,
ADGRL2, EP400, KIF21B, RP11-87N3.6, EEF1A1, CEP85, PTPRF, CRB2, FOXP4, ZNF445, ZSCAN9, PRRC2A, CDK12, PLXNA3, RCC1, VAV2, HK2, KIAA1549, FAM90A12, TBC1D16, TSTD1, NREP, OR13C1P, BAG6, EPCAM,
EEF1G, EIF3KP1, TFAMP2, EHMT1, FIGN, NCOA5, YLPM1, TCF3, MICAL1, ANO8, MRM1, TGIF1, NT5DC2, SMG1, CTRC, ZNF100, WDR25, KCNA5, EIF4A1, ACTBP7, PIGS, H3C6, AIRIM, TENM3, BOC,
SCRT2, ZNF318, PLAT, IGFBP2, CHD4, PTBP1, SEPHS1, FCSK, HIPK1, NIPSNAP1, ZC4H2, TTYH3, IFT43, FOXM1, CDH24, TEP1, KDM1A, SRGAP3, GTF2I, GCNT1, ZNF707, LAMA1, JARID2, SETBP1, SEMA6C,
OR1J1, CD276, HNRNPUL1, MACROH2A2, FIGNL2, ZFHX3, STRN4, SLC22A20P, ERBB2, PXDN, RAI1, FLNA, RP11-834C11.7, PHF21B, PLXNB2, ANKRD30BL, POLD1, KHDRBS1, CELSR3, TET3, JPT1, KRTAP5-1, NINL, MAML1, AQP7
